Organism: Homo sapiens
Source: miEAA, NPInter mature

microRNAs (1):
- hsa-miR-106a-3p

microRNA set: RP11-357H14.19
